# V5L.pppapp

Organism: Caenorhabditis elegans
Source: Alliance of Genome Resources curated wild-type expression

Male V5L.pppapp lineage cell, fuses into postembryonic seam hypodermal cells that makes alae.

Genes expressed here (1):
- lin-29 (C2H2-type domain-containing protein;Zinc finger transcription factor lin-29): (Nematoda Life Stage, immunohistochemistry) PMID:9986728

Identifier: WBbt:0004725
Parent terms: is a se_male
